Organism: Candida parapsilosis CDC317
Source: Gene Ontology annotations
Aspect: biological process
Evidence codes: IEA electronic annotation

Genes annotated directly (2):
- ISN1 (IMP 5'-nucleotidase): acts upstream of or within, IEA
- APA2 (bifunctional AP-4-A phosphorylase/ADP sulfurylase): acts upstream of or within, IEA

Further genes annotated to more specific terms (50):
- CPAR2_211870 (AMP deaminase)
- PDE1 (3',5'-cyclic-nucleotide phosphodiesterase PDE1)
- CPAR2_208360 (nicotinate-nucleotide diphosphorylase (carboxylating))
- CPAR2_404950 (NADH/NAD(+) kinase)
- atp6 (ATP synthase subunit 6)
- RKI1 (ribose-5-phosphate isomerase)
- URA1 (dihydroorotate dehydrogenase)
- TFP1 (H(+)-transporting V1 sector ATPase subunit A)
- GPM2 (Gpm2p)
- ATP1 (F1F0 ATP synthase subunit alpha)
- URA6 (bifunctional uridylate/adenylate kinase)
- CPAR2_100420 (polyphosphatase)
- GUK1 (guanylate kinase)
- ADE6 (phosphoribosylformylglycinamidine synthase)
- CPAR2_600210 (uncharacterized protein)
- ADE5,7 (bifunctional aminoimidazole ribotide synthase/glycinamide ribotide synthase)
- POS5 (NADH kinase)
- URA7 (CTP synthase)
- YNK1 (nucleoside diphosphate kinase)
- VMA2 (H(+)-transporting V1 sector ATPase subunit B)
- CPAR2_207000 (uncharacterized protein)
- PRS5 (ribose phosphate diphosphokinase subunit)
- PRS1 (ribose phosphate diphosphokinase subunit)
- DUT1 (bifunctional dITP/dUTP diphosphatase)
- ADE13 (adenylosuccinase)
- ATP2 (F1F0 ATP synthase subunit beta)
- URA3 (orotidine-5'-phosphate decarboxylase)
- TPI1 (triose-phosphate isomerase)
- NPT1 (nicotinate phosphoribosyltransferase)
- ADE17 (bifunctional phosphoribosylaminoimidazolecarboxamide formyltransferase/IMP cyclohydrolase)
- RNR1 (ribonucleotide-diphosphate reductase subunit)
- CPAR2_304260 (ribose phosphate diphosphokinase subunit)
- CDC19 (pyruvate kinase)
- ADE2 (phosphoribosylaminoimidazole carboxylase)
- CPAR2_207220 (kynureninase)
- APT1 (adenine phosphoribosyltransferase)
- atp8 (ATP synthase subunit 8)
- RNR21 (ribonucleotide-diphosphate reductase subunit)
- CPAR2_405160 (uncharacterized protein)
- HNT2 (bis(5'-adenosyl)-triphosphatase)
- ADE1 (phosphoribosylaminoimidazolesuccinocarboxamide synthase)
- CYR1 (adenylate cyclase)
- CPAR2_401280 (ribose phosphate diphosphokinase subunit)
- atp9 (ATP synthase subunit 9)
- ADE12 (adenylosuccinate synthase)
- CPAR2_212780 (gluconokinase)
- GND1 (phosphogluconate dehydrogenase (decarboxylating))
- IMH3 (IMP dehydrogenase)
- CPAR2_202640 (nicotinamide-nucleotide adenylyltransferase)
- SOL3 (6-phosphogluconolactonase)

GO term: nucleotide metabolic process
The chemical reactions and pathways involving a nucleotide, a nucleoside that is esterified with (ortho)phosphate or an oligophosphate at any hydroxyl group on the glycose moiety; may be mono-, di- or triphosphate; this definition includes cyclic nucleotides (nucleoside cyclic phosphates).
Identifier: GO:0009117
Synonyms: nucleotide metabolism
Parent terms: is a nucleoside phosphate metabolic process
Child terms with annotated genes: purine nucleotide metabolic process (37); pyrimidine nucleotide metabolic process (8); nucleotide biosynthetic process (32); nucleotide catabolic process (9); cyclic nucleotide metabolic process (2); ribonucleotide metabolic process (30); 2'-deoxyribonucleotide metabolic process (3); diadenosine polyphosphate metabolic process (2); nicotinamide nucleotide metabolic process (15)
